Organism: Candida dubliniensis CD36
Source: Gene Ontology annotations
Aspect: molecular function
Evidence codes: IEA electronic annotation

Genes annotated directly (1):
- HAL21 (putative 3'(2'),5 bisphosphonucleoside 3'(2')-phosphohydrolase): enables, IEA

GO term: 3'(2'),5'-bisphosphate nucleotidase activity
Catalysis of the reaction: adenosine 3',5'-bisphosphate + H2O = adenosine 5'-phosphate + phosphate.
Identifier: GO:0008441
Synonyms: 3'(2'),5' bisphosphate nucleotidase activity
Parent terms: is a nucleotidase activity
